GO term: oxalate metabolic process
Species: Aspergillus nidulans FGSC A4
Database: Gene Ontology annotations
Description: The chemical reactions and pathways involving oxalate, the organic acid ethanedioate.
Identifier: GO:0033609
Synonyms: ethanedioate metabolic process; ethanedioic acid metabolic process; oxalate metabolism; oxalic acid metabolic process
Parent terms: is a dicarboxylic acid metabolic process
Aspect: biological process
Evidence codes: IEA electronic annotation

Genes annotated directly (2):
- ANIA_03563 (oxalate decarboxylase family bicupin): involved in, IEA
- ANIA_08099 (putative oxalate decarboxylase): involved in, IEA
